# decreased protein localization to lateral cell cortex during glucose starvation

Organism: Schizosaccharomyces pombe
Source: PomBase single-locus phenotype annotations

A cell phenotype in which the localization of a protein to the cell cortex is decreased when the cell is subject to glucose starvation.

Genes whose perturbation gives this phenotype (1):
- sty1 (mitogen-activated protein kinase Sty1): sty1delta (deletion, microscopy) PMID:26443240

Identifier: FYPO:0007704
Synonyms: decreased protein localisation to lateral cell cortex during glucose starvation; decreased protein localization to lateral cell cortex during cellular response to glucose starvation; decreased protein localization to lateral cell cortex during glucose depletion; decreased protein localization to lateral cell cortex during glucose deprivation; decreased protein localization to lateral cortex during glucose starvation; reduced protein localization to lateral cell cortex during glucose starvation
Parent terms: is a abnormal protein localization to lateral cell cortex
